19351829-Table1
Homo sapiens, Harmonizome dataset GeneSigDB Published Gene Signatures

Study: PMID:19351829
Link: http://genesigdb.org/genesigdb/signaturedetail.jsp?signatureId=19351829-Table1
Set type: PubMedID
Association: gene-PubMedID associations by PubMedID of publication reporting gene signature
Measurement: association by data aggregation

Genes (47):
MXRA5, PRRT3, IGF2, ACKR3, HSPA2, FXYD3, NOL4, SLC27A2, ADRB1, PRL, HBQ1, MCOLN2, UBE2E2, SLC1A3, SOX9, ITPR2, TRHDE, CABP7, PALS2, TMEM64, HYLS1, CXCR4, GNG8, ELOVL6, PERP,
GUCY1A2, SCGB2A1, P2RY1, SOCS2, H19, FRAS1, CDH1, RIOX2, SPINT2, NKX2-2, GPD2, LGALS7B, DNAJA4, CTH, FGFR3, PITX2, RORB, CPLX3, COL9A3, TACSTD2, NEURL1B, RNF125
